Relations of Homo sapiens FCGR3A in curated interaction databases, through Pathway Commons

FCGR3A interacts with APCS (BioGRID/HPRD) [PMID 11359830]; APP (BioGRID) [PMID 21832049]; BIN1 (BioGRID) [PMID 31211444]; CD38 (BioGRID/HPRD) [PMID 11895784]; CD4 (HPRD) [PMID 11756173]; CFTR (IntAct) [PMID 35156780]; FCER1G (HPRD) [PMID 15778339]; FCGR1A (IntAct/BioGRID) [PMID 25241761]; FCGR3B (BioGRID) [PMID 26186194]; GALNT11 (BioGRID) [PMID 33961781]; GK (IntAct/BioGRID) [PMID 26186194, 28514442]; GUF1 (BioGRID) [PMID 33961781]; HSPA12B (BioGRID) [PMID 33961781]; IGHG1 (HPRD) [PMID 15037082]; KIR2DL4 (IntAct) [PMID 34158475]; KLK10 (BioGRID) [PMID 33961781]; LCK (BioGRID/HPRD) [PMID 8258691, 8405050]; LTN1 (BioGRID) [PMID 33961781]; LXN (BioGRID) [PMID 32296183]; MYH9 (IntAct/BioGRID) [PMID 30021884]; NCS1 (IntAct/BioGRID) [PMID 28514442]; NDUFA3 (BioGRID) [PMID 33961781]; NOCT (BioGRID) [PMID 33961781]; PRKCA (BioGRID) [PMID 23024279]; PRKCI (BioGRID) [PMID 23024279].
FCGR3A interacts with PRKD2 (BioGRID) [PMID 33961781]; RAB32 (IntAct/BioGRID) [PMID 28514442]; RNF40 (BioGRID) [PMID 26186194, 33961781]; RTL8C (BioGRID) [PMID 33961781]; S100A4 (BioGRID) [PMID 23024279]; SHC1 (BioGRID/HPRD) [PMID 8235613, 9378963]; SLC25A30 (BioGRID) [PMID 33961781]; SPG7 (BioGRID) [PMID 33961781]; SYK (BioGRID) [PMID 8189062]; TUBB8 (BioGRID) [PMID 33961781]; WFDC2 (HPRD) [PMID 10961879]; ZAP70 (HPRD) [PMID 7819147]; ZBTB25 (IntAct/BioGRID) [PMID 21988832].